GO term: metal cation:proton antiporter activity
Species: Xenopus tropicalis
Database: Gene Ontology annotations
Description: Enables the transfer of a solute or solutes from one side of a membrane to the other according to the reaction: metal ion(in) + H+(out) = metal ion(out) + H+(in).
Identifier: GO:0051139
Synonyms: metal ion:hydrogen antiporter activity; metal ion:proton antiporter activity
Parent terms: is a proton transmembrane transporter activity; is a metal cation:monoatomic cation antiporter activity
Child terms with annotated genes: calcium:proton antiporter activity (3); sodium:proton antiporter activity (10); potassium:proton antiporter activity (12); zinc:proton antiporter activity (2)
Aspect: molecular function
Evidence codes: IBA biological aspect of ancestor

Genes annotated directly (1):
- slc11a1 (solute carrier family 11 member 1): enables, IBA

Further genes annotated to more specific terms (17):
- slc30a5 (solute carrier family 30 (zinc transporter), member 5)
- slc9a4 (solute carrier family 9 member A4)
- slc9a8 (solute carrier family 9 member 8)
- slc17a7 (solute carrier family 17 (vesicular glutamate transporter), member 7)
- XB5937757 (uncharacterized XB5937757)
- slc9a1 (solute carrier family 9 member 1)
- letm1 (leucine zipper-EF-hand containing transmembrane protein 1)
- slc9a2 (solute carrier family 9 member A2)
- slc9a5 (solute carrier family 9 member A5)
- slc9a6 (solute carrier family 9, subfamily A (NHE6, cation proton antiporter 6), member 6)
- slc9a3 (solute carrier family 9 member A3)
- slc9a7 (solute carrier family 9 member A7)
- slc9d1 (solute carrier family 9 member D1)
- LOC100127794
- slc9a9 (solute carrier family 9, subfamily A (NHE9, cation proton antiporter 9), member 9)
- slc9a2l (solute carrier family 9 member A2 like)
- slc30a8 (solute carrier family 30 (zinc transporter), member 8)
